Organism: Mus musculus
Source: miRecords validated targets

Validated targets (1):
- Dlx5 (distal-less homeobox 5): PMID 19454767

microRNA: mmu-miR-141
